# cyclin E1-CDK2 complex

Organism: Xenopus tropicalis
Source: Gene Ontology annotations
Aspect: cellular component
Evidence codes: IBA biological aspect of ancestor

A protein complex consisting of cyclin E1 and cyclin-dependent kinase 2 (CDK2). Cyclins are characterized by periodicity in protein abundance throughout the cell cycle. Cyclin-dependent kinases represent a family of serine/threonine protein kinases that become active upon binding to a cyclin regulatory partner.

Genes annotated directly (3):
- ccne2 (cyclin E2): part of, IBA
- ripply2 (ripply transcriptional repressor 2): part of, IBA
- ccne1 (cyclin E1): part of, IBA

Identifier: GO:0097134
Parent terms: is a cyclin-dependent protein kinase holoenzyme complex
